1-phosphatidylinositol-5-phosphate 4-kinase activity
Dictyostelium discoideum, Gene Ontology annotations

Catalysis of the reaction: a 1-phosphatidyl-1D-myo-inositol 5-phosphate + ATP = a 1-phosphatidyl-1D-myo-inositol 4,5-bisphosphate + ADP + H+.

Identifier: GO:0016309
Synonyms: PIP4K
Parent terms: is a phosphatidylinositol kinase activity
Aspect: molecular function
Evidence codes: IEA electronic annotation

Genes annotated directly (1):
- PIPkinA (ankyrin repeat-containing protein): enables, IEA
